# RNA polymerase II transcription regulator complex

Organism: Gallus gallus
Source: Gene Ontology annotations
Aspect: cellular component
Evidence codes: EXP inferred from experiment; IBA biological aspect of ancestor; IDA direct assay; IEA electronic annotation

A transcription factor complex that acts at a regulatory region of a gene transcribed by RNA polymerase II.

Genes annotated directly (5):
- HNRNPU (heterogeneous nuclear ribonucleoprotein U): colocalizes with, IEA
- MYF5 (myogenic factor 5): part of, IDA PMID:8035824; IBA
- MYF6 (myogenic factor 6): part of, IDA PMID:8035824; IBA
- RARA (retinoic acid receptor alpha): part of, IEA; IBA
- THRA (thyroid hormone receptor alpha): part of, EXP PMID:22474364; IBA

Genes annotated directly: part of, IBA (32):
- A0A8V0ZWT4
- ANKRD17 (ankyrin repeat domain 17)
- ASCL1 (achaete-scute family bHLH transcription factor 1)
- CCDC160 (coiled-coil domain containing 160)
- E2F5 (E2F transcription factor 5)
- E2F7 (E2F transcription factor 7)
- E2F8 (E2F transcription factor 8)
- EIF4EBP3 (eukaryotic translation initiation factor 4E binding protein 3)
- HDX (highly divergent homeobox)
- LOC419888 (bile acid receptor-like)
- MLXIP (MLX interacting protein)
- MLXIPL (MLX interacting protein like)
- MYOD1 (myogenic differentiation 1)
- MYOG (myogenin)
- NR5A2 (nuclear receptor subfamily 5 group A member 2)
- POU1F1 (POU class 1 homeobox 1)
- POU3F1 (POU class 3 homeobox 1)
- POU3F2 (POU class 3 homeobox 2)
- POU3F3 (POU class 3 homeobox 3)
- POU3F4 (POU class 3 homeobox 4)
- POU4F1L (POU class 4 homeobox 1 like)
- POU4F2 (POU class 4 homeobox 2)
- POU4F3 (POU class 4 homeobox 3)
- Pou5f3 (POU domain class 5 transcription factor 3)
- POU6F2 (POU class 6 homeobox 2)
- PPARA (peroxisome proliferator activated receptor alpha)
- PPARG (peroxisome proliferator-activated receptor gamma)
- RARB (retinoic acid receptor beta)
- RXRG (retinoid X receptor gamma)
- STAT5A (signal transducer and activator of transcription 5A)
- THRB (thyroid hormone receptor beta)
- TRIM28 (tripartite motif containing 28)

Genes annotated directly: part of, IEA (53):
A0A8V0ZQH1, ADNP, ARNT, ATF2, ATF4, ATF6B, ATF7, BACH1, BACH2, BATF3, CBX3, CEBPA, CEBPB, CEBPD, CHD4, CREB3L4, CREBZF, CTNNB1, DEAF1, DR1, E2F1, FOS, FOSL2, GATA4, HAND1,
HIF1A, HIPK2, HLF, HOXB9, HYAL2, JUN, JUND, MAF, MAFF, MXD3, MXI1, NEUROD1, NFE2L2, NFIL3, NFYA, NKX2-5, NONO, PSPC1, RFX5, RFXANK, RFXAP, SFPQ, STAT1, TBP, TCF12,
TCF3, VDR, WWOX

Genes annotated directly: part of, IBA; IEA (13):
E2F2, E2F3, E2F6, MAX, NR1H3, NR5A1, POU2AF1, POU2F1, POU4F1, RXRA, STAT3, STAT4, STAT6

Further genes annotated to more specific terms (91):
A0A8V0X4X9, A0A8V0X772, A0A8V0XW40, A0A8V0YCN1, ATF1, BCL9, BCL9L, CCNH, CDK7, CLOCK, CREM, ERCC3, GEMIN5, GTF2A1, GTF2A1L, GTF2A2, GTF2E1, GTF2E2, GTF2F2, GTF2H1, GTF2H2, GTF2H3, GTF2H5, KAT2A, LOC112530287,
LOC121108244, LOC428778, LOC769000, MAML1, MED1, MED14, MED15, MED16, MED17, MED18, MED20, MED22, MED24, MED26, MED27, MED28, MED29, MED4, MED7, MED9, MNAT1, MYC, MYCN, NFATC2, NFYB,
NOTCH1, NPAS2, PASD1, PYGO1, PYGO2, RB1, RBPJ, RUNX1, RUNX2, RUNX3, SMAD10, SMAD2, SMAD3, SMAD4, SMAD5, SMAD6, SMAD7, SMAD7B, SMAD9, STAT2, SUPT3H, TADA3, TAF1, TAF10, TAF11,
TAF12, TAF2, TAF3, TAF4, TAF4B, TAF5L, TAF7, TAF8, TAF9, TBPL1, TCF7, TCF7L1, TCF7L2, TLE1, TLE3, YAP1

Identifier: GO:0090575
Parent terms: is a transcription regulator complex; is a nuclear protein-containing complex
Child terms with annotated genes: transcription factor TFIIH core complex (10); transcription factor TFIID complex (17); transcription factor TFIIA complex (5); transcription factor TFIIE complex (3); transcription factor TFIIF complex (1); transcription factor TFIIH holo complex (9); core-binding factor complex (3); CCAAT-binding factor complex (2); transcription factor TFTC complex (9); SMN-Gemin2 complex (1); Rb-E2F complex (2); transcription factor AP-1 complex (5); CHOP-C/EBP complex (2); ISGF3 complex (2); core mediator complex (16); transcription factor TFIIK complex (3); heteromeric SMAD protein complex (12); Myc-Max complex (3); TEAD-YAP complex (1); CSL-Notch-Mastermind transcription factor complex (3); CLOCK-BMAL transcription complex (3); ATF4-CREB1 transcription factor complex (3); ATF1-ATF4 transcription factor complex (1); CHOP-ATF4 complex (1); C/EBP complex (2); Nkx-2.5 complex (1); beta-catenin-TCF complex (11)
